Astrocytoma
Homo sapiens, DisGeNET, all sources

UMLS: C0004114
Class: Neoplastic Process

Score 0.3 or more (26):
- NF1 (neurofibromin 1)
- FGFR1 (fibroblast growth factor receptor 1)
- PTPN11 (protein tyrosine phosphatase non-receptor type 11)
- BRAF (B-Raf proto-oncogene, serine/threonine kinase)
- HIF1A (hypoxia inducible factor 1 subunit alpha)
- MMP9 (matrix metallopeptidase 9)
- TP53 (tumor protein p53)
- ESR1 (estrogen receptor 1)
- HGF (hepatocyte growth factor)
- MET (MET proto-oncogene, receptor tyrosine kinase)
- MMP3 (matrix metallopeptidase 3)
- KIAA1549 (KIAA1549)
- ACVR1 (activin A receptor type 1)
- KRAS (KRas proto-oncogene, GTPase)
- NOTCH1 (notch receptor 1)
- NCOA3 (nuclear receptor coactivator 3)
- LATS2 (large tumor suppressor kinase 2)
- NOTCH2 (notch receptor 2)
- NTRK2 (neurotrophic receptor tyrosine kinase 2)
- LATS1 (large tumor suppressor kinase 1)
- AR (androgen receptor)
- ESR2 (estrogen receptor 2)
- NDRG1 (N-myc downstream regulated 1)
- DLL3 (delta like canonical Notch ligand 3)
- HEY1 (hes related family bHLH transcription factor with YRPW motif 1)
- HEY2 (hes related family bHLH transcription factor with YRPW motif 2)

Score 0.1 to 0.3 (36):
HRAS CDKN2A IDH1 IDH2 IFNG TSC2 H3-3A TSC1 ERBB2 NF2 MLH1 MSH3 MSH6 MSH2 AKT1 APC ATRX BRCA2 CTNNB1 EGF EGFR GFAP IL1B IL6 CXCL8
MGMT MMP2 PDGFRA PMS2 PTEN TAC1 TNF VEGFA POT1 MIB1 H3P10

Score below 0.1, mostly text-mined (923):
CCND1 MKI67 STAT3 PPP1R2C ACTB CDK2 CDK4 MTOR GJA1 IL1A NGF CCL2 OLIG2 APOE AQP4 BCL2 H3-3B ICAM1 IGFBP2 PITX1 SLC2A1 TIMP1 CXCR4 ANGPT1 CAV1
CD44 CDKN2B CHI3L1 DMBT1 FGF2 GDNF GSTM1 IFNB1 KDR OSM PIK3CA MAPK1 ARHGAP24 LOC110806263 ADARB1 ANXA1 BDNF CDKN1B EPHB2 GSTP1 HSPA5 IGF1 IL13RA2 ITIH4 MDM2
MDM4 NOS1 NOS2 SERPINE1 PAX6 PCNA PGR ABCB1 PSEN1 PTGS2 RAC1 S100A4 CCL5 SOX2 TACR1 TERT TP73 NES CIC ALK APP AQP1 ATM KLF6 MAPK14
EGR1 EZH2 FGFR4 FN1 FPR2 GAPDH GSTT1 HFE TNC CXCL10 MRC1 ABCC1 MYC NEFL NPM1 NUP98 PFKFB3 PLA2G2A PLG MAPK3 PTHLH PTN SAI1 CXCL12 SPARC
SRC TGFA TM7SF2 TXN PLA2G10 NCOA1 TNKS PEA15 PROM1 MRPL28 SUB1 MLC1 PRND HPGDS NXT1 WLS AZIN2 GADL1 H3P9 NAT2 ADM ANGPT2 ASCL1 AXL BSG
CA9 CACNA1F CALCR CALR CASP3 CASR CCK CCND2 CD40 CD47 CD63 CDH1 CDKN1A CCR5 CNTF COX8A CRABP2 CRK CSF2 CSF3 VCAN DNMT1 DSC3 EDN1 F3
FABP7 GAST GRIA2 GSK3B GSN GSTM3 HES1 HSPB1 HSPB2 HSPE1 ID4 IFI27 IGFBP3 IL4 ILK JAK2 LAMP1 LGALS3 MAP2 MBP CD99 MMP1 MMP14 NFE2L2 NFKB1
NOS3 NPY NTRK1 P2RX4 P2RY1 PDGFA PECAM1 SERPINE2 PIK3CB PIK3CD PIK3CG PLA2G4A PLAU MAPK8 PROX1 PSMD9 PTK2 PTPN6 RAF1 RASGRF1 RGS2 S100A13 S100B SFRP1 SLC1A2
SLC6A8 SNCA SOX10 SOX11 SPP1 TAT TGFB1 TGFBI TLR3 TNFRSF1A UBE2N VCAM1 VHL EZR VIM VTN XRCC3 XRCC4 YWHAZ AIMP2 SLC7A5 BECN1 ABCC3 TNFSF10 TNFRSF6B
NRP1 ARHGEF7 SPHK1 HSPB3 SPAG9 AURKB GRAP2 MVP NR1I3 CIB1 ZNRD2 AHSA1 DCTN6 GLIPR1 DSTN RASSF1 WIF1 ZHX2 NT5C2 TBC1D9 RNF19A POLDIP2 GLS2 GPR162 RGCC
SETD2 FOXP3 ASCC1 TMED7 ZMYND10 RTEL1 CCDC88A SLC12A9 NDRG2 MARCKSL1 MAP1LC3B STARD13 SLCO6A1 SIRPA PDIK1L TICAM2 GSTK1 MIR106A MIR183 MIR221 TMED7-TICAM2 H3P23 H3P40 A2M ACHE
ACTN4 ACTN1 ADAR ADARB2 ADCY1 ADH1A ADH1B ADH1C ADH4 ADH6 ADK PARP1 ADRB2 AGT AHSG AIF1 AKT2 AKR1B1 ALOX5 AMPD1 ANG ANPEP ANXA2 AOX1 BIRC5
AQP8 APOD APRT FAS FASLG AQP9 AREG RHOA ARR3 STS ATP1B2 ATP2A2 B2M BAX BCL2L1 OPN1SW BMI1 BMP1 BST2 TSPO C2 C3 VPS51 CA8 CA12
CASP9 CAT RUNX1 RUNX3 SERPINA6 CCNG2 CCNT1 FLVCR2 CD28 CD34 SCARB2 CD59 CDC20 CDC42 CDH11 CDK5 CDK9 CDKN3 CETN2 CETN3 CLU CCR3 CNP CNR1 CNR2
COL6A1 CPE CREB1 CS CSF3R CST3 CSTB CTH CTNNA1 CTSD CX3CR1 CXADR CYP1B1 CYP2D6 CD55 BRINP1 DCX DMXL1 DECR1 DES DIAPH2 DNASE1 DNMT3A DNMT3B DRD1
DRD2 ATN1 DUT DVL3 E2F1 E2F4 ECT2 EDNRA EDNRB EFNB1 EFNB2 EPHA2 EIF4E ELK1 EMP3 ENPEP EPAS1 EPHA8 ERBB3 ETS1 EXT1 EYA2 EZH1 F2RL2 FABP5
PTK2B FKTN FCN2 FEN1 FGFR3 FGFR2 FLI1 FLII FLT1 FMR1 FOLH1 FOS FOSB FTH1 GABPA GAP43 GATA4 GATA6 GCHFR GEM GCLC GLG1 GLI2 GOLGA4 CXCR3
GRM2 GRM3 GRM5 CXCL1 H2AX HAS2 HELLS HLA-DRB4 HLA-G HMGA1 HMMR HMOX1 HOXA9 HOXD9 HOXD13 HRH1 HSPD1 HTC2 HTR1B IFI35 IFIT2 IFIT1 IGF1R IGF2 IGFALS
IGFBP4 IL1RN IL4R CXCR2 IL12A IL13 IL17A ING1 IRF7 JUN JUNB JUND KCNA5 KCNE1 KCNH2 KPNA2 RPSA STMN1 LDLR LEP LGALS4 LIF LNPEP LOX LPA
LPP LRP1 LSP1 LTA CYP4F3 MXD1 MATK MATN2 MCL1 CD46 MDK MFAP1 CIITA MIP MMP7 MMP15 MMP16 MMP19 MNAT1 CD200 MPST MSMB MST1 MT1A MT-CO2
MUC1 MXI1 MYB MYBL1 MYCN NAP1L1 NBN NCK1 NUCLEOLIN SEPTIN2 NEU1 NFIA NFATC3 NFIB NGFR NKX2-2 NME1 CCN3 NOVA1 NPPB P2RX3 P2RX7 P2RY2 P2RY6 P2RY11
PEBP1 PRDX1 PAX3 PAX5 PDE3B PDGFB PDGFRB ENPP1 PFKFB4 PGAM1 PGK1 SLC25A3 PIM1 PIK3R1 PLA2G1B PLD1 PLD2 PLEC PLP1 SEPTIN4 PODXL PON1 POU5F1 PPP1R1A PRKAR1A
PRKCA PRKDC MAP2K1 MAP2K7 PRNP PRPS1 KLK6 PSMA5 PTGER3 PTPN13 PTPRA PTPRZ1 PVT1 PXN RAB27B RAC2 RAC3 RAD51 RAP1A RARB PLAAT4 RASA1 RBM3 RBP2 REG1A
RELA RGS3 RGS4 RIEG2 BRD2 RNPEP ROS1 RPLP0 RPS6 RPS15 RYR2 S100A9 SAA1 SAA2 SATB1 CCL14 CXCL6 SDC4 SDHA SCG5 SIAH1 SIX1 SIX3 SKP2 SLC2A3
SLC5A2 SLC6A12 SMARCA1 SMARCA2 SMARCA4 SMN1 SMN2 SNRPN SOD1 SOD2 SOS1 SOX4 SP1 SPAST SPG7 RO60 STAT5A STAT5B STAT6 AURKA STX1A SULT2A1 SYT1 TARBP2 TARBP2P1
CNTN2 TAFAZZIN TBX2 TBXA2R TCF4 HNF1A TCF7 TCF7L2 TRBV20OR9-2 TEK TERC TFAP2A NR2F2 TFR2 TFRC TGFB1I1 TIMP2 TIMP4 NKX2-1 TLE2 TLR1 TLR2 TOP2A TOP2B TOP3A
TPM3 TRAF3 TRH TWIST1 TYK2 UCN VAV2 VEGFB TRPV1 XK XRCC5 ZAP70 ZFP36 ST8SIA4 ADAM12 FOSL1 YEATS4 ST8SIA2 LZTR1 USP9X RBM10 NR0B2 RECK CUL3 ATRN
RGS5 PPM1D CDC14B MKNK1 AKR7A2 AKR1C3 SOCS1 EIF3A HRK RIPK2 TNFRSF11A TNFRSF10B TNFRSF10A IQGAP1 HDAC3 TSC22D1 CDK5R1 SGPL1 FUBP1 SNURF BTRC SOCS3 SEMA5A DOK2 SLC16A4
SLC16A3 AIFM1 PDCD5 NEURL1 EXO1 LGI1 PTTG1 ADGRG1 KLF4 NCR1 QKI AIM2 ATG5 NAPSA PTGES AKAP12 RGS6 HDAC9 PIEZO1 RB1CC1 MELK AP5Z1 KIF14 NR1D2 AKT3
TANK HDAC5 DNM1L PTPRU OPTN G3BP1 TRIM13 AKR1A1 TLR6 TUBB3 YAP1 PRMT5 TUBGCP3 LRRN2 HOXB13 MXD4 IVNS1ABP PDPN RASL10A SPINT2 CYSLTR1 ALDH1L1 TUBGCP2 PPP1R13L HPSE
BLCAP FASTK METAP2 UBE2C RAPGEF4 ADAMTS13 PTPRT CD160 ATF5 NLRP1 MMRN1 CD93 TPX2 NCOA6 PLCB1 PHLPP1 CAMTA1 PSD3 SIRT1 PHF3 DNPEP SH3BP4 LSM4 PRDX5 PHGDH
MYCBP GNL3 ANKRD1 B3GAT1 DKK3 TNFRSF21 RBMX RABGEF1 HIPK2 PYCARD CTNNA3 UHRF1 SENP1 UBQLN1 NT5C NOX4 TFB1M ING4 LEF1 HSPA14 NUSAP1 PHF20 TLR7 WT1-AS CHST15
PPME1 RNF138 GDE1 RASD1 ACSL5 RAB23 SHC3 TLR9 TERF2IP FOCAD CT55 PID1 NEIL3 IMP3 HES6 AP5M1 PCDHGA11 PPAN MMP26 BCCIP LINC00470 SPHK2 BDH2 LHX9 CHPT1
ACKR3 CD248 ZMIZ1 GPR158 NUFIP2 SEMA6A HAMP NLRC4 TRPV4 PRDM16 NPAS3 GOLPH3 XYLT1 TFB2M ARHGEF28 CPEB1 GORASP1 P2RY12 RTN4R WNK1 BIRC7 MCPH1 MAP9 NANOG DHDDS
MINDY3 PDGFD COL18A1 WNT5B KAZALD1 RASSF5 SESN2 ATAD3B TMPRSS13 LMLN ATP23 EGLN3 CDCA5 ELFN2 PLK5 DIRAS1 HJV PLB1 SLC5A8 CITED4 FOLH1B RICTOR TAC4 ASPM EMC10
ZAR1 NANOS3 MACC1 HES5 SOHLH1 MIRLET7G MIR100 MIR128-1 MIR132 MIR137 MIR144 MIR146A MIR17 MIR184 MIR195 MIR206 MIR21 MIR214 MIR22 MIR223 MIR224 MIR25 MIR93 MIR17HG XRCC6P5
MIR328 MIR335 MIR370 MIR451A MIR146B MIR497 POU5F1P3 RASSF10 POU5F1P4 CXADRP1 MIR542 PPAN-P2RY11 POTEF MIR770 ESRG CDKN2B-AS1 HOTAIR CD24 MIR3189 MIR4758 STARD13-AS UPK3B MTCO2P12
